cellular response to lipopolysaccharide
Homo sapiens, miEAA, miRPathDB GO Biological process mature

microRNAs (20):
- hsa-miR-143-3p
- hsa-miR-34a-5p
- hsa-miR-155-5p
- hsa-miR-451a
- hsa-miR-214-3p
- hsa-miR-205-5p
- hsa-miR-668-3p
- hsa-miR-17-3p
- hsa-miR-33a-5p
- hsa-miR-106a-5p
- hsa-miR-1471
- hsa-miR-21-5p
- hsa-miR-203a-3p
- hsa-miR-125a-5p
- hsa-miR-138-5p
- hsa-miR-146b-5p
- hsa-miR-153-3p
- hsa-miR-146a-5p
- hsa-miR-223-3p
- hsa-miR-126-3p
